anterior segment eye
Danio rerio, FishEnrichr library Phenotype GeneRIF Predicted zscore

Set type: genes predicted for the term from their co-expression with genes already linked to it

Genes (98):
- rbmx (RNA binding motif protein X-linked)
- cyp26a1 (cytochrome P450 family 26 subfamily A member 1)
- apela (apelin receptor early endogenous ligand)
- uhrf1 (ubiquitin-like with PHD and ring finger domains 1)
- amotl2a (angiomotin like 2a)
- smad5 (SMAD family member 5)
- wls (Wnt ligand secretion mediator)
- mcc (MCC regulator of WNT signaling pathway)
- prim1 (DNA primase subunit 1)
- bms1 (BMS1 ribosome biogenesis factor)
- ryk (receptor like tyrosine kinase)
- ctnna1 (catenin alpha 1)
- smarcc1a (SWI/SNF related BAF chromatin remodeling complex subunit C1a)
- arf1 (ARF GTPase 1)
- sp1 (sp1 transcription factor)
- sall4 (spalt-like transcription factor 4)
- ddx27 (DEAD-box helicase 27)
- gdf3 (growth differentiation factor 3)
- rarab (retinoic acid receptor, alpha b)
- foxi1 (forkhead box i1)
- smarca4a (SWI/SNF related BAF chromatin remodeling complex subunit ATPase 4a)
- itga5 (integrin subunit alpha 5)
- ssrp1a (structure specific recognition protein 1a)
- nipblb (NIPBL cohesin loading factor b)
- cdc6 (cell division cycle 6 homolog (S. cerevisiae))
- alcamb (activated leukocyte cell adhesion molecule b)
- ruvbl2 (RuvB-like AAA ATPase 2)
- stm (starmaker)
- brd2a (bromodomain containing 2a)
- metap2b (methionyl aminopeptidase 2b)
- cnot8 (CCR4-NOT transcription complex, subunit 8)
- sfrp1a (secreted frizzled-related protein 1a)
- fzd7b (frizzled class receptor 7b)
- etv4 (ETS variant transcription factor 4)
- tdgf1 (teratocarcinoma-derived growth factor 1)
- ttk (ttk protein kinase)
- fbl (fibrillarin rRNA 2'-O-methyltransferase)
- snw1 (SNW domain containing 1)
- gpc4 (glypican 4)
- nusap1 (nucleolar and spindle associated protein 1)
- elavl1a (ELAV like RNA binding protein 1a)
- pou5f3 (POU domain, class 5, transcription factor 3)
- slc43a1a (solute carrier family 43 member 1a)
- hcfc1a (host cell factor C1a)
- ruvbl1 (RuvB-like AAA ATPase 1)
- prps1a (phosphoribosyl pyrophosphate synthetase 1A)
- ezh2 (enhancer of zeste 2 polycomb repressive complex 2 subunit)
- cdt1 (chromatin licensing and DNA replication factor 1)
- dld (deltaD)
- gspt1l (G1 to S phase transition 1, like)
- dkc1 (dyskerin pseudouridine synthase 1)
- her7 (hairy and enhancer of split related-7)
- mapk14a (mitogen-activated protein kinase 14a)
- ccnd1 (cyclin D1)
- panx1a (pannexin 1a)
- ncaph (non-SMC condensin I complex, subunit H)
- selenoh (selenoprotein H)
- heatr1 (HEAT repeat containing 1)
- unga (uracil DNA glycosylase a)
- leo1 (LEO1 component of Paf1/RNA polymerase II complex)
- smo (smoothened, frizzled class receptor)
- kri1 (KRI1 homolog)
- ajuba (ajuba LIM protein)
- arf5 (ADP-ribosylation factor 5)
- snai1a (snail family zinc finger 1a)
- sae1 (SUMO1 activating enzyme subunit 1)
- tbx16 (T-box transcription factor 16)
- ctcf (CCCTC-binding factor (zinc finger protein))
- bmp2b (bone morphogenetic protein 2b)
- vox (ventral homeobox)
- med27 (mediator complex subunit 27)
- sox11b (SRY-box transcription factor 11b)
- dvl2 (dishevelled segment polarity protein 2)
- gar1 (GAR1 ribonucleoprotein)
- asb11 (ankyrin repeat and SOCS box containing 11)
- akap12b (A-kinase anchoring protein 12b)
- snu13b (SNU13 homolog, small nuclear ribonucleoprotein b (U4/U6.U5))
- lfng (LFNG O-fucosylpeptide 3-beta-N-acetylglucosaminyltransferase)
- id1 (inhibitor of DNA binding 1, HLH protein)
- vangl2 (VANGL planar cell polarity protein 2)
- ror2 (receptor tyrosine kinase-like orphan receptor 2)
- sox3 (SRY-box transcription factor 3)
- esco2 (establishment of sister chromatid cohesion N-acetyltransferase 2)
- cdk2 (cyclin dependent kinase 2)
- yap1 (Yes1 associated transcriptional regulator)
- rad21a (RAD21 cohesin complex component a)
- lamb1a (laminin subunit beta 1a)
- cdc25b (cell division cycle 25B)
- cxcr4a (C-X-C motif chemokine receptor 4a)
- rac1a (Rac family small GTPase 1a)
- vgll4l (vestigial like 4 like)
- hdac1 (histone deacetylase 1)
- mych (myelocytomatosis oncogene homolog)
- ybx1 (Y box binding protein 1)
- vrtn (vertebrae development associated)
- aurka (aurora kinase A)
- pnn (pinin, desmosome associated protein)
- nucleolin (nucleolin multifunctional protein)
